# cellular response to amino acid stimulus (GO:0071230)

Organism: Rattus norvegicus
Source: miEAA, GO Annotations indirect mature

microRNAs (12):
rno-miR-132-3p, rno-miR-139-5p, rno-miR-200a-3p, rno-miR-200b-3p, rno-miR-200c-3p, rno-miR-29a-3p, rno-miR-29b-3p, rno-miR-34a-3p, rno-miR-429, rno-miR-450a-5p, rno-miR-676, rno-miR-98-5p
